Disease: Chondrogenic Neoplasm
Species: Homo sapiens
Database: DisGeNET, all sources
UMLS: C0476147
Class: Neoplastic Process

Score below 0.1, mostly text-mined (6):
ERBB2, FOS, IDH1, IDH2, PTPN11, SMUG1
